# Negative Regulation of Epithelial Cell Differentiation (GO:0030857)

Organism: Homo sapiens
Source: Enrichr library GO Biological Process 2026
Set type: genes annotated to a Gene Ontology biological process
Resource: http://www.geneontology.org/

Genes (18):
- PAX4 (paired box 4)
- SPRED3 (sprouty related EVH1 domain containing 3)
- SPRY2 (sprouty RTK signaling antagonist 2)
- SPRY1 (sprouty RTK signaling antagonist 1)
- FOXE3 (forkhead box E3)
- NOTCH4 (notch receptor 4)
- DLL1 (delta like canonical Notch ligand 1)
- IFNG (interferon gamma)
- MMP9 (matrix metallopeptidase 9)
- GDF3 (growth differentiation factor 3)
- IL13 (interleukin 13)
- DSG2 (desmoglein 2)
- ZEB1 (zinc finger E-box binding homeobox 1)
- ZNF800 (zinc finger protein 800)
- SPRED2 (sprouty related EVH1 domain containing 2)
- OSR1 (odd-skipped related transcription factor 1)
- SPRED1 (sprouty related EVH1 domain containing 1)
- CAV1 (caveolin 1)
